GO term: aromatic-L-amino-acid decarboxylase activity
Species: Bos taurus
Database: Gene Ontology annotations
Description: Catalysis of the reaction: L-amino acid + H+ = R-H + CO2.
Identifier: GO:0004058
Parent terms: is a carboxy-lyase activity
Child terms with annotated genes: 5-hydroxy-L-tryptophan decarboxylase activity (1); L-dopa decarboxylase activity (1)
Aspect: molecular function
Evidence codes: IBA biological aspect of ancestor; IEA electronic annotation

Genes annotated directly (1):
- DDC (dopa decarboxylase): enables, IEA; IBA
